microRNA set: vacuole fusion, non-autophagic (GO:0042144)
Species: Homo sapiens
Database: miEAA, GO Annotations indirect mature

microRNAs (1):
- hsa-miR-335-5p
